Organism: Homo sapiens
Source: Harmonizome dataset Allen Brain Atlas Adult Human Brain Tissue Gene Expression Profiles
Set type: tissue
Association: gene-tissue associations by differential expression of gene across tissues
Measurement: gene expression by microarray

High expression (23):
- SPATA31C1 (SPATA31 subfamily C member 1)
- PRTN3 (proteinase 3)
- OSBPL7 (oxysterol binding protein like 7)
- OR2M5 (olfactory receptor family 2 subfamily M member 5)
- FAM110C (family with sequence similarity 110 member C)
- GPR20 (G protein-coupled receptor 20)
- LINC00470 (long independently transcribed non-coding RNA 470)
- TRPV3 (transient receptor potential cation channel subfamily V member 3)
- COL20A1 (collagen type XX alpha 1 chain)
- GNA15 (G protein subunit alpha 15)
- OVOL2 (ovo like zinc finger 2)
- MUCL1 (mucin like 1)
- KRT5 (keratin 5)
- H4C12 (H4 clustered histone 12)
- FHL3 (four and a half LIM domains 3)
- WDR86-AS1 (WDR86 antisense RNA 1)
- TCERG1L (transcription elongation regulator 1 like)
- OTOGL (otogelin like)
- ASGR2 (asialoglycoprotein receptor 2)
- SH2D1B (SH2 domain containing 1B)
- GSG1 (germ cell associated 1)
- PFN3 (profilin 3)
- PSCA (prostate stem cell antigen)

Low expression (88):
LOC100288798, ATXN3, NR6A1, ZNF674, RUFY3, KRABD1, HNRNPK, LXN, POTEI, SVIL, LOC728100, ASB9, AOC3, FLJ37201, HLA-DMB, RBM3, PRMT3, LOC647030, MICB, OR8S1, EFCAB12, GDF15, MIR4453HG, DNAAF5, OR1D2,
SNRPF, KRTAP5-8, ACTRT1, KRT19, HLA-DPB2, OSTCP1, NOP58, KLHDC10, SPPL2C, ZC3H12A, SINHCAF, TDH, TMEM272, KCNJ13, CDC45, HFM1, PCDHA8, FBXO15, LOC100288560, TCEANC, OR52N2, SLC4A5, BCL2L15, TOGARAM2, LRRN4CL,
TTK, GPX8, NOTCH3, STKLD1, SRSF3, TCN1, SBSN, B3GNT8, IL27, CENPK, MS4A4A, IL9R, ZNF295-AS1, CILP, DNAI1, AGBL3, CLIC1, CFI, SOCS6, SLC43A3, ITM2B, ZP1, CD151, HNF1A, ECHDC2,
CDPF1, RPL3L, IQGAP2, SPACA3, TMCO1, CD93, ITIH3, KLF14, IL31, ARID3B, BCL2L10, HERC2P4, WFDC3

Gene list: superior frontal gyrus, right, lateral bank of gyrus
